Transcription factor: GTF2B (general transcription factor IIB)
Species: Homo sapiens
Database: ChEA3 tissue library, other lower GI
Content: genes co-expressed with the factor in samples of this tissue

Co-expressed genes (300):
ZBED11, TMEM126A, TCEAL1, TAF9, CIAO2A, MCTS1, ANAPC10, IFTAP, DNAJC12, MRPL50, DUSP12, PUS3, LSM6, HIKESHI, UFSP2, MRPS22, TRIAP1, MRPL13, YAE1, PNPLA4, C1orf54, ALG5, COPS3, MRPL45, DYRK4,
PLGRKT, CCNB1IP1, PSMG2, TMEM126B, ADPRM, ISCA1, PSMA1, HENMT1, SMIM30, KGD4, FAM185A, RPL22L1, SS18L2, TMEM230, STAR, C18ORF21, BNIP1, IFT52, KATNA1, WASHC3, NTPCR, DPM1, TCEAL8, LXN, PCMT1,
NDUFS4, MRPL30, PSMC2, POLR3C, MRPS10, RBIS, COPS4, SFT2D1, PIGF, RPL37A, NRBF2, DNAJA2, POLR1F, FKBP3, NOAZFP, SDHAF3, SMIM20, GNG10, TRAM1L1, C8orf76, ZC3H15, ZFAND1, FKBP7, STARD3NL, CAMLG,
CDC26, EXOSC7, YBEY, NGDN, TMEM14A, CHIC2, PPFIA2, THYN1, MRPL47, CXCL13, NDUFAF4, CTC-281F24.2, ELP4, RPL32, UBE2L6, MTX2, NSL1, UQCC6, CLEC2B, HSPB2, BBS7, NDUFB3, RAB9A, MRPL15, MRFAP1L1,
GET1, EMC7, CGRRF1, VBP1, ALKBH3, C8orf88, NIFK, DPH5, CLNS1A, RPL21P8, TMEM14C, MRPL32, RPL35A, GSTA4, ARLN, LST1, MRPS18C, COQ10B, SLC25A26, GNL3, RPL7P13, ATG3, EBF1, OSTC, POLR2K,
CCDC184, PSMA3, FUNDC2, METAP1D, TLE4, UTP14A, RIDA, EID1, EIF1B, FAM86C2P, COLEC11, APOC1, CREM, CHMP5, POMP, PROK1, SNRPE, CHCHD4, TMEM177, VPS45, METTL25, ZC3HC1, FUNDC1, C14orf119, THOC7,
SMIM11B, IER3IP1, KCNK4, MED10, CISD1, APOD, YIPF5, RPRM, GLRX3, PDLIM2, ASNSD1, SPIN2B, HDDC2, FAM204A, MAIP1, PALMD, CSTA, HPF1, IFT57, RPA2, FABP5, ARL13B, ERP44, LSM5, VDAC3,
ZNF271P, S100A3, PTN, BPIFA2, GTPBP8, ASPHD1, RPL7AP8, FUOM, ECE2, GLIPR2, AC004386.4, EEF1AKMT1, CLP1, GTF2A2, SNURF, CMC4, ATP5PB, MRPS14, ANAPC13, PLEKHA4, C1orf162, CARD16, RP11-136C24.3, PLPP1, ATF1,
RPP40, TCEAL4, NDUFB6, HVCN1, TMEM50B, HOXD11, BRK1, S100A4, BYSL, KLK6, COQ3, POLR1D, COMMD3-BMI1, AIMP2, RPL10AP3, RTP4, TRMT61B, C15orf61, CPSF3, TH, PPCS, ALKBH2, TMEM70, TPRKB, GDF9,
NKAIN3, STX8, GPBAR1, NIPSNAP3A, MRPS35, PSMA2, SDF2, UQCRB, CMC1, TTC9C, RSL24D1, MRPL16, RTL8B, LZIC, RAE1, ASTE1, PRKAG1, MSANTD4, ARMCX5, TM2D2, TAF7, PROCR, TM2D1, MAP7D3, TIMM10B,
SF3B6, HYAL3, TCEAL3, RP11-61L23.2, PLCD1, ESD, WNT2, MYL3, HSPE1, RP11-80H18.3, REXO2, TIMMDC1, CLEC3B, KLK8, GAR1, MED31, ABT1, COMMD10, PSMD10, TIMM8A, NDUFA8, NFU1, COPS8, MED7, REM1,
CRYAB, ZNF232, RAD1, MED30, TP53RK, SKIC8, RPL7AP30, DNAJC8, CMC2, SELENOM, EXOSC1, SRPRB, CNRIP1, PILRA, RPL7P26, PSMA4, EMP3, TMSB15B, CTD-2370N5.3, IL15, NUDT11, CNIH4, COA4, SUB1, S100A6
